Heart conduction disease
Homo sapiens, Enrichr library Jensen DISEASES

Set type: genes associated with a disease
Resource: http://diseases.jensenlab.org/

Genes (82):
ADAMTS6, ADGRD1, AGA, AKT3, AOPEP, ARHGAP10, ARHGAP24, ARHGAP25, ATP1B1, ATP5MC3, BMPR1B, CAV1, CDKN1A, CEP85L, CLDN14, CLDN15, CNOT1, COL8A1, CREBRF, CXCR4, DCLK1, DDX59, DKK1, DPT, ELMO1,
ENTREP2, FAS, FGF14, FOXP1, FRMD4A, GALR1, GPD2, IL5RA, IRF2BP2, ITGA9, KCNE1, KCNH2, KCNN3, KCNQ1, LIG3, MBP, MEIS1, MTHFR, MYH6, NFIA, NOS1AP, NUDT12, OLFML2B, OSBPL6, PARM1,
PARP15, PDE3A, PDZRN3, PRKCE, PRRX1, PTPRG, RASGRF1, RASL11A, RNF19A, RNF207, SCN10A, SCN5A, SFRP2, SLC35F1, SLC4A4, SLC8A1, SPMIP10, STK32B, SUCLA2, SULF2, SYNE2, SYNPO2L, TBX5, TEKT3, TMEM44,
TRPM7, TTN, UBE2E3, WNT11, WNT8A, XYLB, ZFHX3
